# ZBTB25 (zinc finger and BTB domain containing 25)

Organism: Homo sapiens
Source: ChEA3 tissue library, pancreas
Content: genes co-expressed with the factor in samples of this tissue

Co-expressed genes (300):
TRIM72, PCDHB1, ZNF26, CFAP251, SLC36A2, PDZD7, RP11-15G8.1, AC156455.2, CICP27, FBXO48, GSDMA, CIMIP5, RRN3P1, TMEM105, ZSWIM1, CCR4, TRMT9B, SUZ12P1, ATP1A4, TFAP4, IBA57, MAS1, CYP1A2, ACSF3, PCBD2,
ZNF70, ABHD18, RBM22P2, MEIOC, SFI1, PPIAL4G, CCNB3P1, GON4L, ZDHHC15, CTC-281F24.3, ZNF99, ZNF891, ZBTB8B, COL28A1, MOBP, RP1-296G17.3, SAG, ZBTB8A, AP1M1, EMP2, H2BC26, SLC5A5, KCTD19, RPL32P3, VRK3,
CTC-479C5.12, ZNF333, WBP2NL, NEK5, RP11-358L22.2, PPARA, STAC2, LRIG2, RP11-386I23.1, AFMID, ZBTB20, IGF1, PGBD4, SLC52A1, PSPN, GPLD1, NPFFR1, CNDP1, CNR2, CTD-2521M24.4, SCLY, AC074141.3, SLC25A45, TCEANC2, TCF23,
RP11-809N15.3, CSF2RA, BTBD7P1, AICDA, AC010886.2, CATSPER2, VPS53, ZNF397, ZNF726, SLC13A4, MRPS17P1, ZNF268, KIAA1210, CTD-3006G17.2, RFTN2, SEC14L3, RPLP0P2, PTCHD1, LGI1, C4orf36, NAV3, ZNF665, ZNF969P, GPR82, RILPL1,
ZNF527, GAN, EYS, MS4A2, ZNF383, PIAS2, SCRG1, MS4A10, AC083899.1, PCDHGA8, TDRD12, GDPGP1, HAMP, ANKUB1, POU5F1B, MIR9-1HG, ACTR3C, ZNF765, TERB1, MORN3, INTS6, FFAR2, U2AF1L4, SLC60A1, TMPRSS11B,
RPL21P135, HLA-DQA1, GPALPP1, ZNF320, HERC2P9, RP11-111M22.2, RP11-188C12.2, ZNF713, CACNA1A, CALN1, TSPAN10, ZNF652, ARSG, RPS6KA5, KCNG4, CORIN, NANOG, CRX, DCLRE1C, RP5-994D16.11, LINC02210, CA5B, LRRC37A, SCAND2P, CDC20B,
VWA5B1, ALG14, RSKR, ERCC4, LRRC2, STK31, AGBL4, CFAP74, GPATCH2, SPATA17, TNRC6B, CTD-2369P2.10, GPR83, AP4S1, TMEM239, ANKRD30B, MPV17L, MDM4, RP1-34L19.1, C5AR2, GK5, KB-1980E6.2, CCDC148, LRRC37A5P, RP11-362F19.2,
RBM17P4, GABPB2, YIPF4, MYO3B, MKRN5P, KIF6, HYKK, LGSN, PCNX2, ARL17B, TSLIG3C, CFAP107, LRRC74B, PXYLP1, KCNMB1, OR1AB1P, TPM4P1, MKRN9P, AC016712.1, RREB1, ZNF101, PAAF1, NUBPL, GSTT4, SRGAP1,
ZNF506, DMBT1L1, AC002429.5, SRGAP2B, ZNF814, MARVELD3, RHOXF2, CA5A, XPNPEP3, MMS22L, HINFP, ZNF492, DPPA4, FBXL20, PAX1, CHRNG, TNIP3, ATXN3, PINLYP, RP3-499B10.3, LCLAT1, ERVFRD-1, LRRC57, ANKRD45, RGSL1,
SULT1A1, FAM110D, RP11-631M6.3, ZNF793, ADAM29, PCDHGA6, C2orf92, ZNF556, GRM7, IGHVII-30-43, ATG7, PRKN, ANGEL2, CATSPERG, TMEM266, OFCC1, TSEN2, CCDC30, AC007040.11, SYT15, EFCAB11, SLC35E3, POU2F3, ZNF284, CTC-543D15.1,
PRSS27, RP11-353N4.5, MYO18A, ODF2L, FCAR, RHD, MMACHC, RP11-354K4.1, ZNF37BP, TLCD2, ZNF233, GLB1L3, TRIM41, STRC, RP11-21G15.1, KIAA0825, ZNF414, AGO3, CRYBB2P1, TIPE1, SYCP1, SLC16A10, BLOC1S6, RNFT2, OPHN1,
MYO15A, RP11-503N18.5, LYPD5, HSP90AB7P, NIFKP4, SYCP3, KLLN, TTLL5, GSG1, MTRNR2L4, ZNF662, KAZN, TBR1, ZNF8, CHST12, MYADML, SCYL3, LILRA5, C5orf63, ZNF688, LLNLF-187D8.1, FAM227A, AC063976.7, RNASEH2B, ZC3H8
